Organism: Homo sapiens
Source: GenCC gene-disease validity submissions

Genes (1):
- PDE2A (phosphodiesterase 2A): strong (autosomal recessive, Labcorp Genetics (formerly Invitae)) PMID:29392776 PMID:29409032; strong (autosomal recessive, PanelApp Australia) PMID:29392776 PMID:32196122

Disease: intellectual developmental disorder with paroxysmal dyskinesia or seizures
Identifier: MONDO:0030900
